Organism: Homo sapiens
Source: KEA3, ARCHS4.coexp library
Content: genes co-expressed with the kinase across public RNA-seq samples

Co-expressed genes (300):
ABTB1, ACAP1, ADA2, ADAM8, ADCY7, ADGRE2, ADGRE5, AIF1, AKNA, ALOX5, ANXA11, AOAH, AP5B1, APBB1IP, APOBR, APOL3, ARAP1, ARHGAP25, ARHGAP27, ARHGAP30, ARHGAP4, ARHGAP45, ARHGAP9, ARHGDIB, ARHGEF1,
ARPC1B, ARPC4, ARRB2, B2M, BST2, BTN3A1, BTN3A3, C5AR1, CALHM2, CAPG, CAPZB, CARD11, CASP1, CASP4, CCDC88B, CCR1, CCR5, CD14, CD247, CD37, CD3E, CD4, CD48, CD53, CD68,
CD7, CFP, CNN2, CNPY3, CORO1A, CORO7, COTL1, CSF2RB, CSK, CTSS, CYBA, CYBB, CYTH1, CYTH4, DBNL, DEF6, DENND1C, DENND2D, DOCK10, DOCK2, DOCK8, DOK1, DOK3, DPEP2, DPP7,
EFHD2, EHBP1L1, EHD1, ELF4, EMILIN2, EML3, EMP3, EPSTI1, EVI2B, FAM78A, FCER1G, FCMR, FERMT3, FES, FGD3, FGR, FLI1, FMNL1, FUT7, FXYD5, FYB1, GBP2, GIMAP1-GIMAP5, GIMAP4, GIMAP5,
GIMAP6, GIMAP8, GLIPR2, GMFG, GMIP, GNAI2, GPSM3, GRAP, GRB2, GRK2, GRK6, GRN, GSDMD, GZMM, HAPLN3, HCK, HCLS1, HK3, HLA-A, HLA-B, HLA-C, HLA-E, HSH2D, ICAM3, IFI30,
IFI35, IKZF1, IL10RA, IL16, IL17RA, IL27RA, IL2RG, IL4R, IL6R, IL7R, INPP5D, IRF1, IRF2, IRF5, IRF9, ISG20, ITGAL, ITGAX, ITGB2, JAML, KCNAB2, KLF2, LAPTM5, LAT, LAT2,
LCP1, LCP2, LGALS9, LILRA3, LILRB1, LILRB2, LILRB3, LIMD2, LITAF, LPXN, LRCH4, LRRC25, LSP1, LY6E, LYN, MAN2B1, MFNG, MGAT1, MOB3A, MSN, MTMR14, MVP, MX2, MYD88, MYO1F,
MYO1G, MYO9B, NADK, NBEAL2, NCF1, NCF1B, NCF1C, NCF2, NCF4, NECAP2, NFAM1, NFKB2, NLRC5, NOD2, NRROS, OAS2, OAZ1, OGFR, OSCAR, OSTF1, P2RY8, PARP10, PARVG, PBXIP1, PFN1,
PIK3AP1, PIK3CD, PIK3R5, PILRA, PLCB2, PLEK, PLEKHO1, PLEKHO2, PPM1M, PPP1R18, PRKCD, PSD4, PSMB10, PSMB8, PSMB9, PSME1, PSTPIP1, PTAFR, PTK2B, PTPN6, PTPRC, PTPRCAP, RAB43, RAC2, RAPGEF1,
RASAL3, RASGRP2, RASSF1, RASSF5, RCSD1, RELB, RGS14, RGS19, RHOG, RIN3, RNF166, RPS6KA1, S100A4, S1PR4, SASH3, SBNO2, SCAMP2, SECTM1, SELL, SELPLG, SEPTIN1, SH3BP1, SHKBP1, SIGLEC9, SIPA1,
SLC15A3, SMAP2, SNX20, SP110, SPI1, SQOR, STAT6, STK10, STXBP2, SUN2, SYK, TAGAP, TAGLN2, TALDO1, TAP1, TAP2, TBC1D10C, TBXAS1, TCF7, TCIRG1, TGFB1, THEMIS2, TLR2, TLR8, TMC6,
TMC8, TNFAIP2, TNFRSF14, TNFRSF1A, TNFRSF1B, TNIP1, TRAF3IP3, TRANK1, TRPV2, TSPO, TWF2, TYK2, TYMP, TYROBP, UBA7, UCP2, UNC13D, UNC93B1, VASP, VAV1, WAS, WIPF1, ZAP70, ZBTB7B, ZYX

Kinase: IKBKE (inhibitor of nuclear factor kappa B kinase subunit epsilon)
